Organism: Homo sapiens
Source: Harmonizome dataset Sanger Dependency Map Cancer Cell Line Proteomics
Set type: cell line
Association: gene-cell line associations by differential expression of genes across cell lines
Measurement: protein expression by mass spectrometry

Higher abundance (100):
ACAT1, ADAM1A, AKR1B1, ALKBH1, ANXA4, AP3S1, APOL2, ASPM, ATXN10, BET1, BIN1, BLVRA, CALR, CORO1C, CPD, CRYZ, CYP27A1, DHPS, DIP2A, DNM2, ECI2, EEA1, ENTPD8, EPS8L2, ERRFI1,
ESRP1, GBF1, GLRX3, GLS, GLUD1, GNA13, GNB2, GNB3, GUSB, HIP1R, HSP90B1, IAH1, IGF2BP1, IL18R1, IRS2, ITM2B, KANK1, LDHA, LDHAL6B, LNPEP, LOC100128898, LOC105373020, LOC105375484, LPCAT1, MMP27,
MVK, MYL6, NAA16, NDRG1, NEXN, NNMT, NR3C1, OFD1, OSMR, P4HA1, PARD3, PARP4, PDIA4, PDIA5, PFKP, PICALM, PIP4K2A, PLBD2, PLCH1, PLEKHA2, PLIN3, PON2, PPME1, PRPS1, PSAP,
PTER, QPRT, QTRT1, RAB9A, RBKS, RBPMS, RIC8A, RNASET2, RNF185, RNH1, RRAS, SDHAF2, SEC22B, SEC24C, SH3GL1, SHMT1, SIL1, SLCO4A1, SPAG9, SYNPO, TPM2, TRIP10, TRIP6, VPS26A, VPS35

Lower abundance (96):
ADGRG1 AMOTL2 ANKRD30B ARHGAP18 ARHGEF16 AUP1 BAK1 BCAT1 BLOC1S2 C2CD2 CBLL1 CDK2AP1 CDKL5 CIZ1 CMC2 CNST CSGALNACT2 CSNK1D CTCF CXXC1 DDX5 DOCK10 DST EED EHMT1
EPCAM EXD2 FCRLA FNDC3A GATAD2B GDAP1 GPATCH3 GRSF1 HAX1 HIGD2A HNF1A HSD17B7 HTATSF1 IFIT1 IPO8 KDM2A KIAA2013 KIF20A L2HGDH LARP7 LMTK2 MBTD1 MED14 MEF2C MICAL1
MT-ATP8 MTMR12 MTRF1 MYO1D NDUFB7 NHSL3 NXF1 PABPC3 PABPN1 PANK4 PEX14 PHF23 PRC1 PTPRN2 PTRH1 PUM1 RACGAP1 RDH11 RNPS1 RRP7A SAMD1 SDAD1 SIN3A SLTM SMARCC1
SPEN STARD9 STAU2 TAF10 TAF4 TFAP2A TIMM22 TIMM8B TMC5 TOE1 TONSL TOP3A UQCR10 UQCRFS1 WIZ YTHDF2 ZC3H11A ZC3H18 ZC3H4 ZFYVE19 ZNF229

Gene set: RCC-JW
cell line derived from kidney (Catalogue of Somatic Mutations In Cancer)
Link: https://cellmodelpassports.sanger.ac.uk/passports/SIDM00817
